Gene set: XMD14-99
Species: Homo sapiens
Database: Harmonizome dataset LINCS KinomeScan Kinase Inhibitor Targets
Set type: small molecule
Association: kinase-small molecule associations by percent inhibition of kinase by small molecule
Measurement: chemical bioactivity

Genes (11):
ALK, CAMK1, SLK, CLK3, CDK7, DCLK1, DCLK2, LTK, CDK11B, CILK1, TAOK2
